Npas4 (neuronal PAS domain protein 4)
Rattus norvegicus, ChIP-Atlas target genes

Method: ChIP-seq peaks within 1 kb of the transcription start site, averaged over public experiments; at most 1,000 genes are listed

Genes ranked by mean peak score (1000):
Vezf1, Setd3, Cltc, Slc25a32, Dcaf13, Borcs5, Tomm20, Wdr91, Ndufb3, Hycc2, LOC499584, Dnajb9, Ctrb1, Ciz1, Ints6, Rhoq, Snap29, Pi4ka, Rabggtb, Xpot, Pnpla8, Sec61a2, Ilrun, Muc15, Atp6v1b2,
Crip2, Nabp1, Cbarp, Iqsec3, Tmem97, Zfyve28, Itpa, Gne, Mgat4b, Gpr162, Atp6v1c1, Cebpa, G2e3, Spred2, Med16, Sc5d, Anp32e, Kcnj4, Hist2h2aa3, Src, Ralb, Bbs5, Lgsn, Atp13a2, Kif1b,
Pim3, Fbxw4, Mars1, Zdhhc6, Vti1a, Gdi2, Adarb1, Casc3, Trim39, App, Ralgapa1, Prelid3a, Cry2, Pum2, Selenoi, Mbnl2, Cltb, Septin8, Sigmar1, Zfp707l1, Rps24, Il6r, Scn3a, Cstf1, Hax1,
Nme3, Wbp4, Zswim7, Ttc19, Hk1, Tox2, Dtnb, Gpr160, Ppp4r3a, Sptssa, Bdnf, Pfkp, Elob, Tspan5, Mideas, Rheb, Zcrb1, Prkar1b, Zfp142, Synj1, Maml3, Bcs1l, Pitpna, Ppp1r37, Nudt2,
Gpi, Styxl1, Mdh2, Ephx4, Sil1, Atl2, Pgam1, Atp1b1, Eid1, Trpc6, Kiaa0930, Smim14, Zfr, RT1-CE14, Xylt1, Ift70b, Mios, Nus1, Pacsin3, Chaf1b, Hus1, Ddx50, Zfp385b, Pabpc4, Inpp4b,
Arhgap10, Mat2a, Celf6, Usp13, Gpat3, Pfdn2, Nit1, Cinp, Dlk2, Wdr18, Nfil3, Ndufa10, Usp28, Entpd4, Fam168b, Map2k1, Atp1a1, Nup205, Plpp6, Opa3, Drg1, Foxj3, RT1-M6-1, Add3, Dcps,
Qki, Safb, Safb2, Pex5, Moap1, Elmo2, Ifrd1, Tbc1d7, Prmt3, Rgs2, Slc16a1, Fstl5, Cox7a2l, Sorcs3, Airim, Cdca8, Trmt10a, Nup107, Wdpcp, Mdh1, Smarca4, Ubn1, Glyr1, Dusp19, Aldoa,
Thap3, Rnf126, Slc35a5, Atg3, Cap2, Scrn1, Pgbd5, Tiparp, Nsdhl, Zfp385d, Penk, Ubxn4, Eif3d, Slc16a14, Ankrd13a, Prpf4, Nampt, Cdc26, Fbxo30, Sec24c, Pfas, Dimt1, Klhdc8a, Kcnd3, Cers4,
Calu, Zswim8, Sesn2, Micu3, Dynll1, Ube2q1, Zc3h11a, Tcp11l1, Ptp4a1, Srrm1, Rnf111, Dipk1a, Tfam, Krit1, Ankib1, Eif1ax, Arrb1, Tll1, Opn3, Nap1l5, Sertad1, Stard6, Ppp2r5a, C18h18orf54, Fign,
Vamp2, Cox7a2, Pcm1, Wdr45b, Psap, Pag1, Zfp365, Usp36, Celf3, C14h5orf52, Dusp18, Traf6, Pisd, Adprs, Stxbp1, Map4, Gphn, Cnrip1, Rangap1, Pde1b, Snca, Syn2, Ppme1, Nfix, C2cd3,
Gucy1a2, Eif1, Polr3f, Wdr12, Carf, Tmed7, Spsb4, Smpdl3b, Elmo1, Eif1a, Lig4, Fbxo9, Txnl1, Lrrc28, Trim9, Slc6a17, Smim11, Pla2g12a, Msmo1, Csrnp2, Agpat4, Slc6a9, Syf2, Gabra2, Ext1,
Ubqln1, Smad2, Cap1, Ampd2, Vamp4, Poldip3, Apoo, Virma, Slc7a5, Aph1a, Tsr2, Pou3f2, Zc3h13, Rbm34, Amz2, Rgcc, Nsun7, Atp6v1e1, Qtman, Dnal4, Mypop, Cct5, Atpsckmt, Tspan3, Spry2,
Mafb, Ywhae, Flt3, Dguok, Dhps, Slf2, Mad2l1bp, Ccdc107, Igsf9b, Gpr88, Rtf2, Abcf3, Psrc1, Pnrc1, Celsr3, Klf13, Ehbp1, Rnmt, Lztr1, Mims1, Ak5, Kifap3, Qpct, Acot2, Tspan31,
Ube2f, Smarcc1, Crem, Apba1, Pwwp2a, Esrra, Cox5b, Arglu1, Max, Tpk1, Pcgf5, Sorbs2, Osbpl8, Rpap2, Prkar2a, Itprid2, Glmn, Cyp1b1, Ubn2, Micu1, Thap12, Vrk3, Higd1a, Gad2, Tmed5,
Gale, Dld, Arf6, Terf2, Bloc1s6, Ube2n, Elavl4, Fam162a, Mix23, Ncbp2, Ddx10, Cacna1h, Dusp22, Smap2, Rnf34, Tsfm, Tmem109, Mbd2, Ldha, Gabpb1, Ndufs5, Slc41a1, Rpl3, Cgref1, Vps4b,
Prpsap2, Gabra4, Reep3, Bckdhb, Cherp, C7h22orf23, Polr2f, Yif1b, Nup50, Utp11, Socs1, Mrpl15, Ubox5, Slc7a14, Xpc, Ophn1, Lsm3, Bcar1, Ogfod3, Hexd, RT1-M6-2, Ggnbp2, Ing5, Ddx55, Slc35e1,
Sgsm2, Lsm6, Cdk2ap1, Rara, Preb, Plcd1, Msantd3, Eprs1, Ccdc181, Usp53, Rsbn1, Mrpl40, Hira, Taf15, Rogdi, Pelo, Lamp5, Trmt112, Tjap1, Prdx5, Pafah1b3, Rpl6, Grin2b, Ch25h, Cactin,
Bin1, Hnrnpa3, Rplp1, Rpl21, Pgk1, Epha5, Chchd5, Kdm4c, Unc13a, Tvp23b, Pdzd4, Adora1, Tmem38a, Stt3a, Smim7, Rnf11, Arrb2, Mcm7, Ap4m1, Zmiz1, Sphk1, Necap1, Spns2, Lrig2, Morn2,
Lrch1, Dnttip1, Tpm1, Stk25, Hgs, Ccdc50, Vwa1, RT1-CE12, RT1-CE1, Pi15, Mrpl44, Cpsf2, Kcnk10, Palm, Mllt11, Cdc42se1, Ap4e1, Mustn1, Clstn3, B4galnt4, Sos1, Sarm1, Kcnk4, Rps23, Hsp90aa1,
Fxr2, Cdip1, Adamts5, Arrdc2, Ddx59, Dclk1, Lrfn4, Gtpbp3, Txlna, Srxn1, Hsd11b1, Hemk2, Lrp12, Elp6, Sephs2, Per2, Stard7, Polr3g, Mblac2, Irf2bpl, Cetn4, Gtf3c6, Dpf1, Rnaseh2a, Prdx2,
Phf13, Fam32a, Edrf1, D2hgdh, Cdkn3, Alkbh5, Rexo2, Retreg2, Grin1, Cnppd1, B3galnt2, Vstm2b, Ube2k, Dnai7, C8h11orf71, Rbm7, Lrrcc1, Rpusd4, Mapk6, Lactb, Itm2c, Dlgap3, Czib, Sec63, Sde2,
Psmd5, Lekr1, Calm2, Rhog, C10h17orf58, Prnp, Mzt2, Meaf6, Dpy19l3, Coil, Nup93, Rell2, RT1-CE4, Mtmr1, Dgat1, Creg1, Spindoc, Mapk9, Osbp2, Ppp1r15a, Hmgb4, Ttc21b, Sf3b4, Micos13, Tubb3,
Pitpnb, Vkorc1, Sf3a1, Prickle1, Tmem259, Cfap20, Acap2, Ncoa5, Bag6, Atf7ip, Ubr7, Gon7, Xpnpep3, Wsb1, St13, Adnp2, Adam11, Wdr48, Ubald1, Sos2, Pcdh7, Alad, Dnph1, Vps26c, Zfp655,
Cnksr2, Rab5if, Pex11b, Vdac3, Pnkd, Fnbp1l, Aamp, Ythdf2, Ythdc1, Or52h9, Mxd4, Kpna3, Dnajc6, Cisd2, Vxn, Rhobtb1, Ppp1r10, Mrps18b, Mrpl4, P4hb, Gabarapl1, Vma12, Sfxn3, Galnt17, Shprh,
C2h1orf52, Inhba, Tomm7, Rundc3b, Ptma, Ntrk2, Gpr3, Ywhah, Bacc1, Fnip2, Tfrc, Srp54a, 2700097O09Rikl, Ppp3ca, Map2k6, Ift122, Cstf2, Pc, Neurl2, Ctsa, P2rx4, Metap2, Ino80c, Hectd2, Disc1,
Ankrd9, Pou4f3, Galnt11, Cryz, Rit2, Prmt8, Jph1, Dnai3, Ciart, Tfap4, Map2k7, Sirt6, Mettl23, Jmjd6, Stk11ip, Slc2a1, Inpp5k, Cenpi, Tle4, Tkfc, Klf11, Eif3c, Ddb1, Rida, Pop1,
H2az1, Gadd45g, Chac1, Zfp955a, Rfc1, Ppp3r1, Ecsit, Zfp414, Tti2, Fxyd6, Ctdp1, Otud4, Eef1g, Atf7, Sgcb, C9orf72, Hexb, Rbm6, Idua, Clba1, Nipsnap3b, Iba57, Ankrd40, Camk1d, Abhd16a,
Rpl19, Dcaf6, Cipc, Chst11, Cacna1b, Atad3a, Cyp51, Arhgef3, Rbx1, Mrpl20, Tgfbr1, Grb14, Bsg, Rbm18, Mrrf, Dhcr7, Srr, Spire1, Smg6, Slc25a4, Ppfia2, Kgd4, Caly, Nhlrc1, Hs3st2,
Dclre1a, Wnt7a, Rnf2, Pnrc2, Exosc9, Rxfp1, Ddit3, Stk36, Sh3bgrl3, Rnf25, Mtss1, Itpr1, Atosa, Calr, Usp34, Tef, Nip7, Mib2, Cog8, Ttc17, Kdsr, Clasrp, Chrac1, Ppp4r3b, Polr3k,
Ift81, Thop1, Rcan3, Ndrg4, Lrrc51, Klhl7, Shank1, Rtn4, Pmvk, Cdc6, Ccno, Tsga10, St18, Ptprn2, G4, Klf10, Trappc5, Gtpbp4, Anapc11, Alyref, Trib1, Slc3a2, Ghsr, Ece2, Rai1,
Fam222a, Afg3l1, Cdk11b, Srfbp1, Pfn3, Frmd6, Fbxw2, C1ql2, Fzd3, Ddb2, Prr3, Nedd9, Gnl1, Coq10b, Akap10, Ube3a, Sgsm3, Pak6, Nr1d2, Kifbp, Gadd45a, Epdr1, Dvl2, Cnot9, Agfg2,
Rpf2, Ptpn23, Arf2, Tspyl1, Sepsecs, Parp1, Marf1, Foxred2, Erc1, Tspan33, Papola, Hnrnpd, Trim41, Mafg, Psmc5, Ftsj3, Chn1, Bend5, Syt5, Rab20, Prorp, Ppp2r3c, Kcnk3, Arhgdia, Usp20,
Rpn2, C3h9orf78, Nrg2, Clpx, Ssu72, Man1b1, Alg14, Snap23, Ddx41, Gpn1, Nsun4, Matr3, Limk1, Ufsp2, Exd1, Chp1, Pi4k2a, Fez1, Aloxe3, Vti1b, Tbc1d9, Rab1a, Nectin2, Mdc1, Letm2,
Klf2, Cbx3, Rprd1a, Nup58, Myadml2, Mrpl17, Poglut3, Mtrex, Fktn, Coq8b, Ccdc28a, Rfxank, Maml1, Cdk13, Borcs8, Afg3l2, Timm10b, Nucks1, Lysmd3, Arfip2, Polr2c, Lmln, Bcas2, Atpaf2, Zfp532,
Snx27, Atraid, Amacr, Mtmr3, Itpka, Clasp2, Tst, Tsc22d1, Scrib, Eno1, Acta2, Tmtc4, Mcm2, Fra10ac1, Atp5mg, Gtpbp10, Akr1e2, Rars2, Psmc3, Orc3, Mat2b, Eif4a3, Ccdc28b, Rims1, Phospho1,
Mpg, Crebrf, Zfp330, Fdxr, Naga, Mto1, Zfp398, Scaf4, Prpf40a, Nt5c3b, Lgals8, Klhl10, Arl6ip6, Uspl1, Nacad, Amn1, Mvd, E4f1, Bms1, Vps13a, Tut4, Map3k2, Fgf5, Eri1, Ap2b1,
Per3, Tiprl, Slc5a6, Rack1, Lipt1, Hnrnph2, Gla, Dhtkd1, Psmg4, Homer2, Cep295, Nr4a1, Wsb2, Cyb5r3, Tnrc18, Lratd1, Fzr1, Chac2, Ssr1, Miso1, Ppfia4, Pik3r2, Cxcr4, Crocc, Ruvbl2,
Gys1, Eif6, Arfip1, Stag1, Plk2, Kif23, Impdh2, Fkbp4, Ssb, Mtus2, Eif3b, Prr5l, Npb, Chtop, Tmem175, Tex30, Neu1, Gak, Yae1, Ppp1r3c, Maco1, Nek8, Klf9, Fech, Zbtb10,
Usp8, Cav1, Atrn, Trim37, Spock2, Spag9, Sart3, Ptges3l1, Iscu, Pik3r3, Limd2, Sf3a2, Plekhj1, Park7, Nckap1, Arfgap2, Prc1, Oxnad1, Letmd1, Dph3, Adgrb2, Ulk1, Tars2, Srrd, Ybx1,
C17h6orf62-ps1, Kbtbd7, Etv5, Zfp608, Tpt1, Jmjd1c, Eogt, Ddx39b, Sik3, Rbm4b, Sec24d, Map1a, Klhl9, Gnpnat1, Fkbp2, Dnaaf9, Usp14, Prkag1, Strn3, Prep, Pibf1, Ncdn, Kiaa0319l, Fam89b, Erlin1
